Organism: Homo sapiens
Source: miEAA, miRTarBase mature

microRNAs (1):
- hsa-miR-124-3p

microRNA set: RSAD1
